GO term: lysosome localization
Species: Sus scrofa
Database: Gene Ontology annotations
Description: Any process in which a lysosome is transported to, and/or maintained in, a specific location.
Identifier: GO:0032418
Synonyms: lysosome localisation
Parent terms: is a vacuolar localization
Child terms with annotated genes: mast cell degranulation (10)
Aspect: biological process
Evidence codes: IBA biological aspect of ancestor; IEA electronic annotation

Genes annotated directly (1):
- BORCS5 (BLOC-1 related complex subunit 5): involved in, IEA; IBA

Genes annotated directly: involved in, IEA (16):
KXD1, MAP6, HDAC6, FLCN, TFEB, SYTL4, KLC2, PLEKHM1, BLOC1S1, SNAPIN, BLOC1S2, RAB3A, TSLIG3A, MYH9, PIP4P1, KIF5B

Genes annotated directly: involved in, IBA; IEA (4):
- TMEM106B (transmembrane protein 106B)
- RNF167 (ring finger protein 167)
- BORCS6 (BLOC-1 related complex subunit 6)
- PLEKHM2 (pleckstrin homology and RUN domain containing M2)

Further genes annotated to more specific terms (10):
SCN11A, FCER1A, RAB44, KIT, GPR15LG, GRP, CHGA, SLC18A2, GNAQ, CLNK
